# mevastatin

Organism: Homo sapiens
Source: Probes & Drugs

Targets (12):
- ABCB11 (ATP binding cassette subfamily B member 11): cellular pActivity 4.57
- ALDH1A1 (aldehyde dehydrogenase 1 family member A1): biochemical pActivity 4.35
- FTL (ferritin light chain): biochemical pActivity 4.45
- HMGCR (3-hydroxy-3-methylglutaryl-CoA reductase): competitive inhibitor, inhibitor; biochemical pActivity 7.64
- HTT (huntingtin): biochemical pActivity 6.0
- KMT2A (lysine methyltransferase 2A): biochemical pActivity 5.1
- MAPK1 (mitogen-activated protein kinase 1): biochemical pActivity 4.5
- MEN1 (menin 1): biochemical pActivity 5.1
- MTOR (mechanistic target of rapamycin kinase): cellular pActivity 4.9
- NPSR1 (neuropeptide S receptor 1): biochemical pActivity 4.8
- RORC (RAR related orphan receptor C): biochemical pActivity 4.85
- SMN1 (survival of motor neuron 1, telomeric): biochemical pActivity 4.9
